meiotic DNA double-strand break formation
Drosophila melanogaster, Gene Ontology annotations

The cell cycle process in which double-strand breaks are generated at defined hotspots throughout the genome during meiosis I. This results in the initiation of meiotic recombination.

Identifier: GO:0042138
Parent terms: is a DNA metabolic process; is a meiosis I cell cycle process
Child terms with annotated genes: meiotic DNA double-strand break formation involved in reciprocal meiotic recombination (1)
Aspect: biological process
Evidence codes: IBA biological aspect of ancestor; NAS non-traceable author statement

Genes annotated directly (3):
- mei-P22 (meiotic P22): involved in, NAS PMID:12242237
- mei-W68 (meiotic W68): involved in, NAS PMID:12242237; IBA
- mre11 (meiotic recombination 11): involved in, IBA

Complexes and other annotated entities (1):
- SPO11, meiotic recombination initiation complex: involved in, NAS PMID:12242237

Further genes annotated to more specific terms (1):
trem
